GOBP_NUCLEOBASE_CONTAINING_SMALL_MOLECULE_CATABOLIC_PROCESS
Homo sapiens, MSigDB 2026.2.Hs, GO biological process

nucleobase-containing small molecule catabolic process

Exact source: GO:0034656

Members (15):
- ADA2 (adenosine deaminase 2)
- MAPDA (N6-Methyl-AMP deaminase)
- CDA (cytidine deaminase)
- GDA (guanine deaminase)
- ENTPD4 (ectonucleoside triphosphate diphosphohydrolase 4)
- ADA (adenosine deaminase)
- PNP (purine nucleoside phosphorylase)
- ENTPD7 (ectonucleoside triphosphate diphosphohydrolase 7)
- UPP1 (uridine phosphorylase 1)
- XDH (xanthine dehydrogenase)
- UPP2 (uridine phosphorylase 2)
- UPB1 (beta-ureidopropionase 1)
- ENPP4 (ectonucleotide pyrophosphatase/phosphodiesterase 4)
- DERA (deoxyribose-phosphate aldolase)
- NUDT1 (nudix hydrolase 1)
